Transcription factor: Htt (huntingtin)
Species: Mus musculus
Database: TransmiR v3, ChIP-seq

Level 1: binding at a predicted promoter (1):
mmu-mir-101c
